RXRB (retinoid X receptor beta) (part 4 of 4)
Homo sapiens, UniBind robust binding sites

Method: ChIP-seq peaks with a well-placed motif match, within 1000 bases of a transcription start site; from most of the collection's experiments

Genes with a site, most supported first, continued:
ENSG00000271119, ENSG00000291055, ENSG00000188002, SDHAP3, MRPL36, ICE1, ICE1-DT, NSUN2, SRD5A1, TENT4A, CFAP90, LINC02226, MIR4458HG, AC091965.1, LOC100419318, CCT5, ATPSCKMT, CMBL, MARCHF6, MARCHF6-DT, DAP, DAP-DT, DNAH5, TRIO, ENSG00000286970,
ENSG00000272057, ENSG00000250247, MARCHF11, MYO10, BASP1, BASP1-AS1, PRDM9, C5orf22, DROSHA, SUB1, NPR3, TARS1, ENSG00000249572, ENSG00000250914, ENSG00000250767, AMACR, ENSG00000289791, LOC124900957, ENSG00000290548, RAI14, AC025754.1, TTC23L, TTC23L-AS1, PRLR, SPEF2,
SKP2, LMBRD2, NADK2, CPLANE1, CPLANE1-AS1, GDNF, ENSG00000248587, ENSG00000248461, EGFLAM-AS5, LIFR, LIFR-AS1, MIR3650, RICTOR, AC008964.1, CARD6, C6, RIMOC1, FBXO4, SELENOP, AC008875.3, ANXA2R, ZBTB35, ENSG00000278487, HMGCS1, ENSG00000188850,
CCL28, TMEM267, AC114956.3, NNT, ENSG00000248092, MRPS30, MRPS30-DT, PELO, ITGA1, NDUFS4, SNX18, GPX8, MIR449C, ENSG00000279883, AC008914.1, ANKRD55-AS1, ANKRD55, MAP3K1, SETD9, MIER3, GPBP1, LOC101928505, PLK2, RAB3C, PDE4D,
PDE4D-AS1, PART1, ENSG00000273701, ENSG00000275634, ERCC8, NDUFAF2, SMIM15, ENSG00000251279, ENSG00000251682, KIF2A, DIMT1, IPO11, ADAMTS6, TRIM23, TRAPPC13, SHLD3, NLN, SGTB, SREK1, AC025442.1, MAST4, ENSG00000229666, TILRLS, AC024581.1, PIK3R1,
ENSG00000248884, AC093248.1, AC093523.1, CCNB1, AC010273.2, CENPH, ENSG00000280187, ENSG00000215006, AK6, RAD17, TAF9, OCLN, BDP1, MCCC2, MAP1B, ENSG00000285804, PTCD2, MRPS27, TNPO1, ENSG00000249085, FCHO2, ENSG00000272081, LOC340090, ARHGEF28, FAM169A,
ENSG00000289639, AC116337.4, RPL27AP5, GCNT4, HMGCR, AC008897.2, ENSG00000242198, CERT1, POLK, ANKDD1B, POC5, ENSG00000250574, F2R, ENSG00000225407, ZBED3, ZBED3-AS1, PDE8B, WDR41, SCAMP1, SCAMP1-AS1, LHFPL2, ARSB, JMY, HOMER1, LOC124901013,
THBS4-AS1, ENSG00000251675, SERINC5, ENSG00000288741, ZFYVE16, ENSG00000289317, FAM151B, FAM151B-DT, AC008434.1, MSH3, DHFR, CKMT2, ZCCHC9, CKMT2-AS1, SSBP2, RPS23, ENSG00000205464, AC008885.2, XRCC4, TMEM167A, TMEM161B, TMEM161B-DT, LINC01339, LUCAT1, ARRDC3-AS1,
ENSG00000248528, ENSG00000278905, ENSG00000289274, ARB2A, ARB2A-DT, SLF1, KIAA0825, AC025766.1, GPR150, RHOBTB3, GGCTP1, AC008592.2, CAST, LNPEP, AC009126.1, RGMB, CHD1, LOC100289230, FAM174A, FAM174A-DT, GIN1, PPIP5K2, MACIR, NUDT12, FBXL17,
ENSG00000286503, PJA2, SLC25A46, WDR36, AC008572.1, RN7SKP57, STARD4-AS1, ENSG00000224032, SNORA13, SRP19, DCP2, YTHDC2, TRIM36, LOC124901048, ATG12, ARL14EPL, SEMA6A, SEMA6A-AS1, SEMA6A-AS2, LOC124900192, ENSG00000250678, TNFAIP8, HSD17B4, SRFBP1, LOX,
PPIC, ENSG00000249996, CEP120, CSNK1G3, ENSG00000288766, ENSG00000248752, ALDH7A1, PHAX, SPMIP10, ISOC1, CHSY3, ENSG00000251680, HINT1, CDC42SE2, ACSL6, CSF2, SLC22A4, SLC22A5, MIR3936HG, ENSG00000197536, ENSG00000283782, RAD50, TH2LCRR, SEPTIN8, SHROOM1,
RNA5SP192, GDF9, UQCRQ, LEAP2, ATP6V0E1P1, ZCCHC10, ENSG00000287054, ENSG00000250244, C5orf15, VDAC1, AC008608.2, TCF7, SKP1, PPP2CA, MIR3661, ENSG00000270177, ENSG00000272772, AC005355.1, LINC01843, TXNDC15, PCBD2, ENSG00000279799, PITX1, PITX1-AS1, AC008406.3,
SLC25A48, ENSG00000164616, VTRNA2-1, Vault-3, HNRNPA0, FAM13B, ENSG00000246323, RNU6-1148P, CDC25C, ENSG00000120709, ETF1, ENSG00000289155, CTNNA1, SIL1, ENSG00000280987, SNHG4, SNORA74D, MATR3, PAIP2, MZB1, ENSG00000286403, UBE2D2, CXXC5, AC008667.1, PSD2-AS1,
PURA, LOC124900193, PFDN1, HBEGF, AC008438.2, ANKHD1-DT, EIF4EBP3, SRA1, ENSG00000283155, CD14, TMCO6, IK, NDUFA2, MIR3655, VTRNA1-1, ENSG00000292256, VTRNA1-2, VTRNA1-3, PCDHA7, PCDHA8, ENSG00000288892, AC005618.1, PCDHGB1, AC005618.3, DIAPH1,
RELL2, HDAC3, FCHSD1, DELE1, RNF14, NDFIP1, ENSG00000280047, ARHGAP26, NR3C1, MIR5197, YIPF5, KCTD16, PRELID2, SH3RF2, GRXCR2, RPL35AP17, ENSG00000239602, LARS1, RBM27, RBM27-POU4F3, FBXO38, ENSG00000249669, MIR145, CSNK1A1, AC022100.1,
ENSG00000251583, SLC26A2, HMGXB3, TIGD6, ARSI, TCOF1, CD74, ENSG00000286331, ENSG00000254333, NDST1, ENSG00000253852, RBM22, DCTN4, IRGM, ZNF300, GPX3, TNIP1, ENSG00000289970, CCDC69, SLC36A1, AC011374.1, RN7SKP232, ATOX1, SAP30L, SAP30L-AS1,
LARP1, RPL21P57, MIR378H, FAXDC2, GEMIN5, HAVCR2, MED7, CLINT1, AC025437.4, AC091979.2, RNF145, TTC1, PTTG1, MIR3142HG, HMMR, NUDCD2, MAT2B, WWC1, RARS1, LCP2, KCNIP1, KCNIP1-AS1, SNORA70J, RPL10P8, RPSAP71,
FGF18, STK10, UBTD2, SH3PXD2B, LOC105377727, LOC105377730, ENSG00000289170, ENSG00000270243, ENSG00000288737, ATP6V0E1, CREBRF, BNIP1, ENSG00000253172, ENSG00000253428, LINC01484, LINC01485, CPEB4, AC091393.2, SFXN1, CPLX2, THOC3, KIAA1191, NOP16, HIGD2A, ENSG00000280139,
RNF44, CDHR2, TSPAN17, RAB24, PRELID1, MXD3, F12, PRR7, ENSG00000246334, DBN1, PDLIM7, DDX41, FAM193B, ENSG00000272459, B4GALT7, HNRNPAB, CCDC86P2, ZNF354B, ZFP2, LOC107986494, RUFY1, HNRNPH1, CBY3, CANX, MGAT4B,
TBC1D9B, ENSG00000285865, RNF130, ENSG00000278965, ENSG00000248717, LINC01962, AC008443.9, SNORD96A, ENSG00000289842, FOXC1, GMDS, GMDS-DT, MYLK4, WRNIP1, SERPINB1, MIR4645, ENSG00000230438, SERPINB9, ENSG00000232999, SERPINB6, NQO2, NQO2-AS1, ENSG00000229282, RIPK1, ENSG00000272277,
AL031963.1, SLC22A23, ENSG00000219992, RPS25P7, ENSG00000216657, PRP4K, AL138831.1, RPP40, LYRM4-AS1, FARS2, LYRM4, AL031123.2, ENSG00000203498, AL139095.5, ENSG00000238221, SSR1, ENSG00000219375, TXNDC5, BLOC1S5, BLOC1S5-TXNDC5, SLC35B3, ENSG00000285219, AL138885.2, AL138885.3, GCNT2,
TMEM14C, TMEM14B, TMEM14B-DT, ENSG00000272162, MAK, ELOVL2, ELOVL2-AS1, SMIM13, NEDD9, LOC101928253, HIVEP1, EDN1, AL008729.2, ENSG00000145979, ENSG00000289257, GFOD1, SIRT5, NOL7, ENSG00000261071, RANBP9, MCUR1, MCUR1-AS1, ENSG00000271888, RNU6-645P, DTNBP1,
RBM24, ENSG00000287559, ENSG00000288812, FAM8A1, ENSG00000286885, KIF13A, NHLRC1, DEK, RNF144B, LNC-LBCS, E2F3, CDKAL1, AL031767.1, AL512380.2, ENSG00000289368, DCDC2, MRS2, ALDH5A1, KIAA0319, TDP2, ACOT13, C6orf62, ENSG00000288851, GMNN, ARMH2,
ENSG00000282804, SCGN, ENSG00000290217, SLC17A1, TRIM38, H4C1, H4C2, ENSG00000234816, H2BC3, H2BC8, H2AC8, H3C7, BTN3A2, BTN3A1, BTN2A3P, BTN3A3, BTN2A1, ENSG00000290055, HCG11, LOC105374988, ABT1, ZNF322, LINC00240, GUSBP2, VN1R13P,
H2BC11, H2AC11, ENSG00000290009, ZNF391, ZNF184, AL021918.5, AL021918.3, RNU6-471P, LINC01012, H2BC13, H2AC13, ENSG00000217862, H2BC14, H2AC14, H4C11, H4C12, H2BC15, H2AC15, H2BC16P, H2AC16, H1-5, H2BC17, H2AC17, ZSCAN16, ZKSCAN8,
ENSG00000176933, ZKSCAN4, ZSCAN26, ENSG00000276302, ZSCAN31, ENSG00000289467, ENSG00000290051, ZKSCAN3, ZSCAN12, ENSG00000286819, Z98745.2, SCAND3, ENSG00000287279, LINC00533, ENSG00000225173, LINC01623, ENSG00000204709, ENSG00000229281, UBD, HLA-F-AS1, ENSG00000227758, ENSG00000273340, AL645939.5, HLA-H, ENSG00000230521,
MCCD1P1, ENSG00000227262, HLA-K, HLA-J, POLR1H, POLR1HASP, ENSG00000278773, PPP1R11, TRIM31, TRIM40, TRIM15, HLA-L, RPP21, AL662873.1, ENSG00000229068, HLA-E, PRR3, GNL1, MRPS18B, PPP1R10, ATAT1, C6orf136, DHX16, PPP1R18, MDC1,
TUBB, FLOT1, ENSG00000272273, VARS2, MUCL3, MUC22, TCF19, CCHCR1, HCG27, AL662844.4, HLA-C, ENSG00000288813, ENSG00000228432, HLA-B, AL671883.3, HCP5, ENSG00000233902, MICB, MCCD1, DDX39B, DDX39B-AS1, NFKBIL1, ATP6V1G2, ATP6V1G2-DDX39B, AIF1,
PRRC2A, ENSG00000289375, APOM, CSNK2B, GPANK1, ENSG00000263020, ABHD16A, CLIC1, SAPCD1, ENSG00000235663, VWA7, VARS1, HSPA1A, HSPA1L, ENSG00000289637, HSPA1B, ENSG00000289829, ZBTB12, C2, ENSG00000244255, CFB, AGPAT1, PBX2, LINC03219, ENSG00000289559,
RNY4P10, HSD17B8, HCG25, ENSG00000289975, PFDN6, WDR46, MIR6834, TAPBP, ZBTB22, DAXX, CUTA, SYNGAP1, UQCC2, LEMD2, KRT18P9, SMIM29, SMIM29-AS1, NUDT3, RN7SL200P, TAF11, TCP11, ZNF76, PPARD, TEAD3, FKBP5,
ARMC12, ENSG00000232909, LHFPL5, SRPK1, MAPK14, MAPK13, BRPF3, ENSG00000246982, STK38, CDKN1A, DINOL, MTCH1, ENSG00000216412, PIM1, ENSG00000204110, ZFAND3, BTBD9, GLO1, SAYSD1, KIF6, MOCS1, TUBBP9, LRFN2, ENSG00000237947, NFYA,
OARD1, LINC01276, FOXP4-AS1, TFEB, PGC, ENSG00000124593, FRS3, PRICKLE4, USP49, MRPS10, ENSG00000231113, GNMT, PEX6, PPP2R5D, PPP2R5D-DT, RRP36, MRPL2, KLC4, DNPH1, SLC22A7, CRIP3, ENSG00000220614, ZNF318, ENSG00000287055, ABCC10,
DLK2, TJAP1, YIPF3, POLR1C, XPO5, POLH, MAD2L1BP, MRPS18A, EXOSC8P1, VEGFA, AL157371.1, LINC02537, LINC01512, LOC124901321, ENSG00000231881, SCIRT, AL109615.4, SLC29A1, SLC35B2, NFKBIE, AARS2, SUPT3H, MEP1A, TNFRSF21, LOC100505985,
IL17F, ENSG00000218363, ENSG00000289276, EFHC1, TRAM2, TRAM2-AS1, TMEM14A, GSTA4, RN7SK, CILK1, FBXO9, LOC128031835, ELOVL5, GCLC, LINC01564, LRRC1, LRRC1-DT, TINAG, DST, BAG2, ENSG00000226803, RAB23, ENSG00000218617, ENSG00000289911, PHF3,
SCAT8, LMBRD1, FAM135A, FAM135A-AS1, SDHAF4, ENSG00000290002, MTO1, EEF1A1, CDC50A, TMEM30A-DT, IRAK1BP1, HMGN3, HMGN3-AS1, LCA5, AL391840.3, ENSG00000261970, ENSG00000279659, SH3BGRL2, AL132875.3, BCKDHB, LINC02542, IBTK, DOP1A, PRSS35, CYB5R4,
KRT18P64, NT5E, SNX14, PKMP3, SNHG5, HTR1E, ZNF292, LOC124901355, SLC35A1, ORC3, RARS2, RNGTT, ENSG00000280277, ENSG00000289931, PNRC1, PNRC1-DT, RN7SL336P, SRSF12, PM20D2, PM20D2-AS1, UBE2J1, ANKRD6, ENSG00000237027, MDN1, GJA10,
MANEA, MANEA-DT, GPR63, NDUFAF4, MMS22L, MIR2113HG, ENSG00000283010, ENSG00000289501, USP45, TSTD3P, ASCC3, ENSG00000260000, LIN28B, RNU6-1106P, PREP, ENSG00000286084, ATG5, RNU6-527P, RTN4IP1, QRSL1, ENSG00000289020, LINC02532, MTRES1, BEND3, PDSS2,
RPL23AP50, AFG1L, ENSG00000287044, Z95118.2, SESN1, RNU6-653P, CEP57L1, ZBTB24, ZBTB24-DT, ENSG00000286691, DDO, LOC105377940, AMD1, SLC16A10, SLC60A2, SLC60A2-DT, REV3L, TRAF3IP2-AS1, TRAF3IP2, ENSG00000236347, MROCKI, HS3ST5, FRK, DSE, TSPYL1,
RWDD1, ENSG00000289304, ZUP1, KPNA5, SLC35F1, CEP85L, ASF1A, MCM9, AL137009.1, ENSG00000220139, MAN1A1, AL078600.1, ENSG00000277408, PKIB, HDDC2, LOC102723341, NCOA7, HINT3, CENPW, ECHDC1, PTPRK, ENSG00000289190, L3MBTL3, SMLR1, EPB41L2,
AKAP7, ENSG00000289262, ENPP3, STX7, VNN3P, SLC18B1, RPS12, SNORD101, SGK1, ENSG00000220378, Z84486.1, AL445190.1, HBS1L, LOC124901405, AHI1, AHI1-DT, MTFR2, BCLAF1, LOC124901408, ENSG00000216519, AL135902.2, IFNGR1, ENSG00000220412, PERP, ARFGEF3,
NHSL1, ABRACL, CITED2, LOC102723690, ENSG00000288714, VTA1, NMBR, ENSG00000237494, LTV1, PLAGL1, SF3B5, EPM2A, AL023806.1, FBXO30, EPM2A-DT, SHPRH, RAB32, AL138916.2, ENSG00000236591, ZC3H12D, ENSG00000289045, GINM1, KATNA1, PCMT1, IYD,
AL450344.3, DCPH1, RMND1, RNU6-813P, VIP, FBXO5, AL080276.2, MTRF1L, SCAF8, TIAM2, TFB1M, ENSG00000220347, ARID1B, AL355297.2, MIR4466, ENSG00000233044, AL139330.1, SYNJ2-IT1, LOC124901447, TMEM181, DYNLT1, RSPH3, TAGAP-AS1, RNU4ATAC18P, ACAT2,
SOD2-OT1, SOD2, SNORA20, TCP1, IGF2R, LOC112267977, SLC22A3, LOC112267969, MAP3K4, MAP3K4-AS1, SFT2D1, LOC100289495, MPC1, ENSG00000280057, CEP43, Z94721.1, ENSG00000272980, Z94721.3, CCR6, AL121935.2, AL353747.2, UNC93A, ENSG00000289838, AFDN, FRMD1,
AL611929.1, AL606970.1, PHF10, AL354892.1, AL354892.2, LINC00574, LOC101929614, FAM120B, PSMB1, TBP, PDCD2, FAM20C, AC093627.3, LOC105375118, PRKAR1B-AS1, DNAAF5, PRKAR1B, SUN1, GET4, ADAP1, CYP2W1, GPER1, AC102953.2, MAFK, TMEM184A,
PSMG3, PSMG3-AS1, ELFN1-AS1, NUDT1, MRM2, ENSG00000286192, MIR4648, BRAT1, IQCE, LOC107986760, GNA12, RN7SKP130, ENSG00000283991, AC072054.1, AC092428.1, AP5Z1, RBAK, RBAK-RBAKDN, RNU6-215P, WIPI2, ACTB, EIF2AK1, AC004895.1, USP42, CYTH3,
FAM220A, SMIM10L3, DAGLB, KDELR2, LOC124901582, ZNF853, ZNF316, ZNF12, ENSG00000290835, LOC107986763, ENSG00000244167, C1GALT1, MIOS, ENSG00000272894, NXPH1, COXFA4, AC007029.1, PHF14, AC004160.1, TMEM106B, CRPPA, LOC105375168, TSPAN13, LOC105375170, LINC02889,
SNX13, ENSG00000279048, POLR1F, RAPGEF5, ENSG00000105889, IL6, TOMM7, ENSG00000286703, SNHG26, KLHL7, ENSG00000230658, NUP42, RPS2P32, TRA2A, OSBPL3, CYCS, LOC100506236, MIR148A, AC010719.1, ENSG00000289053, SNX10-AS1, SKAP2, HOXA1, HOTAIRM1, ENSG00000276528,
ENSG00000253552, HOXA4, HOXA5, HOXA6, HOXA10, HOXA10-HOXA9, ENSG00000286478, HIBADH, TAX1BP1, TAX1BP1-AS1, CPVL, CHN2, AC004593.2, ENSG00000235669, ENSG00000225264, DPY19L2P3, PLEKHA8, MTURN, LOC105375216, ZNRF2, MIR550A1, MIR550B1, GGCT, ENSG00000196295, AVL9,
LSM5, KBTBD2, FKBP9, NT5C3A, BBS9, ENSG00000228015, NCAPD2P1, NPSR1-AS1, DPY19L1, AC006960.3, ELMO1, SFRP4, STARD3NL, TRGV9, TRGV7, POU6F2-AS1, YAE1-DT, YAE1, ENSG00000226220, INHBA, STK17A, COA1, BLVRA, UBE2D4, LINC00957,
ENSG00000285596, ENSG00000290758, DBNL, ENSG00000288746, NPC1L1, DDX56, OGDH, AC013436.1, PPIA, H2AZ2, CCM2, ENSG00000290107, SYSRN, ENSG00000224547, TNS3, UPP1, DDC, GRB10, ENSG00000288798, SEC61G, SEC61G-DT, EGFR-AS1, VOPP1, ENSG00000237799, ENSG00000275875,
ZNF713, ENSG00000249773, NIPSNAP2, CCT6A, PSPH, SUMF2, PHKG1, CHCHD2, ZNF680, BNIP3P11, ZNF138, LOC441239, AC073210.3, ERV3-1, ENSG00000239985, CCT6A3P, ZNF92, VKORC1L1, ASL, CRCP, ENSG00000290090, RNU6-313P, LINC00174, LINC03011, RABGEF1P1,
LOC100996437, ENSG00000289015, RABGEF1, AC027644.3, ENSG00000289177, GTF2IRD1P1, RPL31P38, TMEM248, TYW1, ENSG00000291153, PMS2P4, LOC100967223, ENSG00000270694, TYW1B, SBDSP1, POM121, TRIM74, NSUN5, TRIM50, BAZ1B, TBL2, BUD23, DNAJC30, STX1A, CLDN4,
METTL27, ELN-AS1, EIF4H, RFC2, ENSG00000287815, GTF2IRD1, ENSG00000279005, RCC1L, GTF2IRD2B, ENSG00000242073, POM121C, HIP1, RHBDD2, TMEM120A, ENSG00000290729, HSPB1, ENSG00000289059, SSC4D, LINC03009, CCDC146, ENSG00000214439, ENSG00000291121, GSAP, ENSG00000273341, PTPN12,
RSBN1L, APTR, GNAI1, AC003988.1, PCLO, DMTF1, DMTF1-AS1, ABCB4, RUNDC3B, SRI, STEAP1, STEAP2, STEAP2-AS1, CFAP69, ENSG00000289836, AC002064.2, CLDN12, ENSG00000273299, CDK14, AC002456.1, FZD1, ANKIB1, KRIT1, ENSG00000285953, ENSG00000289027,
PEX1, RBM48, CDK6, VPS50, COL1A2, CASD1, SGCE, PEG10, PPP1R9A, PON3, ENSG00000290101, PON2, ENSG00000231170, PDK4, SLC25A13, RNU6-532P, SEM1, DLX6, SDHAF3, CCZ1P1, ENSG00000284707, LMTK2, BHLHA15, TECPR1, BRI3,
BAIAP2L1, SMURF1, KPNA7, PDAP1, BUD31, PTCD1, CPSF4, ATP5MF, ATP5MF-PTCD1, ZBED8L, CYP3A5, CYP3A51P, TRIM4, GJC3, AC004522.3, LOC105375423, ZKSCAN1, ZNF3, COPS6, MCM7, AP4M1, AC073842.1, LAMTOR4, ENSG00000288976, TRAPPC14,
PMS2P1, ENSG00000272752, ENSG00000290682, PCOLCE, TFR2, ACTL6B, EPO, EPHB4, SLC12A9, SLC12A9-AS1, UFSP1, ACHE, RN7SKP54, SERPINE1, AP1S1, VGF, MOGAT3, PLOD3, ZNHIT1, CLDN15, FIS1, MYL10, ENSG00000278586, PRKRIP1, ENSG00000290830,
ORAI2, AC073517.1, FAM185A, AC105052.5, FBXL13, ARMC10, ENSG00000236848, ENSG00000289956, DPY19L2P2, PSMC2, RELN, ENSG00000228393, ENSG00000242154, SRPK2, PUS7, EFCAB10, ATXN7L1, SLC26A4, ENSG00000233705, CBLL1, CBLL1-AS1, RNA5SP237, IFRD1, LOC128031837, ENSG00000288640,
TMEM168, SAMTOR, SMIM30, ENSG00000289630, FOXP2, TES, CAPZA2, ENSG00000004866, ENSG00000275359, ENSG00000277583, ENSG00000213050, ENSG00000287829, TSPAN12, ING3, CPED1, FAM3C, AASS, ENSG00000234418, ENSG00000227573, NDUFA5, WASL, WASL-DT, POT1, ENSG00000224897, ZNF800,
GCC1, ARF5, RBM28, RNU7-27P, ENSG00000242588, CALU, ATP6V1F, FLNC-AS1, TNPO3, TPI1P2, AC011005.4, AHCYL2, STRIP2, NRF1, AC078846.1, AC084864.1, KLHDC10, TMEM209, SSMEM1, CPA1, CEP41, MEST, LINC-PINT, EXOC4, SLC35B4,
ENSG00000273297, AKR1B1, AKR1B10, BPGM, AC083870.1, TMEM140, CYREN, AC083862.3, STRA8, CNOT4, NUP205, STMP1, MTPN, RPS17P12, UBN2, LUC7L2, FMC1, FMC1-LUC7L2, TBXAS1, HIPK2, PARP12, MKRN1, AGK, AGK-DT, AC004918.4,
DENND11, SSBP1, WEE2-AS1, TRBV5-3, TMEM139, ZYX, MIR6892, EPHA1, EPHA1-AS1, LOC154761, OR2F1, CUL1, RNY4, RNY3, RNY1, GHET1, PDIA4, ZNF786, ZNF212, ZNF783, ENSG00000288997, ZNF862, RARRES2, REPIN1, ZNF775,
ZNF775-AS1, NOS3, ABCB8, AC010973.1, CDK5, SLC4A2, LOC128092247, TMUB1, AGAP3, WDR86, WDR86-AS1, RHEB, GALNT11, KMT2C, FABP5P3, ACTR3B, ENSG00000289146, ENSG00000214106, ENSG00000278998, RBM33, RBM33-DT, AC009403.2, SHH, LOC389602, LMBR1,
NOM1, ENSG00000229365, UBE3C, DNAJB6, ENSG00000233038, PTPRN2, LINC01022, MIR5707, ESYT2, DYNC2I1, AC136777.1, TDRP, CLN8, CLN8-AS1, KBTBD11-OT1, DEFB1, ENSG00000291048, PRAG1, LINC02950, CLDN23, MFHAS1, ENSG00000248538, TNKS, MSRA, ENSG00000260093,
AC034111.2, ENSG00000269954, LOC105379242, NEIL2, FDFT1, CTSB, ENSG00000255144, FAM86B1, AC145124.1, ENSG00000284724, LOC729732, ENSG00000284613, LONRF1, DLC1, AC011586.1, FGF20, ENSG00000279271, ENSG00000280453, SLC7A2-IT1, PDGFRL, AP006248.6, MTUS1, AC027117.1, FGL1, PCM1,
NAT1, PSD3, CSGALNACT1, INTS10, NPM2, DMTN, NUDT18, REEP4, PIWIL2, ENSG00000254064, ENSG00000241026, SORBS3, PDLIM2, ENSG00000248235, AC105046.2, ENSG00000253125, RHOBTB2, TNFRSF10B, TNFRSF10B-AS1, CHILL1, TNFRSF10D, TNFRSF10A, TNFRSF10A-DT, CHMP7, ENSG00000289461,
SLC25A37, DOCK5, ENSG00000287185, MIR6876, KCTD9, ADRA1A, EPHX2, CLU, MIR6843, MIR3622B, MIR3622A, PBK, LOC100130612, ELP3, AC025871.2, FBXO16, FZD3, EXTL3, EXTL3-AS1, INTS9, HMBOX1, KIF13B, DUSP4, GSR, PPP2CB,
WRN, PURG, TTI2, SNORD13, RN7SL621P, AC124067.4, AC137579.2, AC137579.1, ERLIN2, LOC102723701, PLPBP, RAB11FIP1, RN7SL709P, ASH2L, STAR, RNU6-323P, DDHD2, AC084024.4, NSD3, AC087623.2, AC087623.3, FGFR1, AC016813.1, TACC1, PLEKHA2,
AC087518.1, NKX6-3, ENSG00000289921, ANK1, ENSG00000289514, KAT6A, IKBKB, IKBKB-DT, POLB, VDAC3, THAP1, ENSG00000286837, RNF170, HOOK3, MIR4469, SPIDR, ENSG00000253330, CEBPD, UBE2V2, SNAI2, ENSG00000288761, AC013701.2, SNTG1, ENSG00000289095, AC064807.2,
RGS20, MRPL15, TGS1, TMEM68, LYN, RPS20, SNORD54, ENSG00000253603, CHCHD7, PLAG1, BPNT2, LOC101929488, AC104051.1, LINC01602, AC104350.1, CYP7A1, SDCBP, CA8, ENSG00000285971, YTHDF3, ENSG00000270673, MIR124-2, CYP7B1, AC104232.3, LINC00251,
MTFR1, DNAJC5B, AC084082.1, CRH, RRS1, RRS1-DT, ADHFE1, ENSG00000285791, AC009879.4, VCPIP1, C8orf44-SGK3, SGK3, PPP1R42, CSPP1, COPS5, ARFGEF1, ARFGEF1-DT, NCOA2, ENSG00000287230, RPL7, RDH10, RDH10-AS1, STAU2, ELOC, RNU6-1300P,
GDAP1, AC103952.1, CASC9, HNF4G, PEX2, ENSG00000288756, AC062004.1, IL7, ENSG00000285744, ENSG00000261618, HEY1, LINC01607, LOC124901966, MRPS28, TPD52, ZBTB10, AC009902.3, IMPA1, SLC10A5, ZFAND1, CHMP4C, SNX16, LINC02235, LRRCC1, E2F5,
AC011773.1, ENSG00000260493, RBIS, CA2, ENSG00000253549, RMDN1, RIPK2, PARAIL, COX6B1P6, OSGIN2, DECR1, CALB1, LOC124906712, OTUD6B, OTUD6B-AS1, TRIQK, CIBAR1, CIBAR1-DT, RBM12B, RBM12B-DT, RBM12B-AS1, TMEM67, GEM, RAD54B, VIRMA,
VIRMA-DT, INTS8, TP53INP1, PLEKHF2, LAPTM4B, MATN2, NIPAL2, KCNS2, STK3, OSR2, COX6C, AC105328.1, SPAG1, RNF19A, MIR4471, AP003472.2, ENSG00000253666, AP000424.2, PABPC1, YWHAZ, ENSG00000253395, ENSG00000202360, ZNF706, NACA4P, KLF10,
ENSG00000250684, AZIN1, ENSG00000289653, AC025370.1, CTHRC1, OXR1, ENSG00000253582, AP000428.2, EIF3E, EBAG9, EBAG9UORF, SYBU, ENSG00000248050, EIF3H, RAD21, RAD21-AS1, MIR3610, MED30, EXT1, MAL2, MIR548AZ, CCN3, ENPP2, TAF2, AP005717.2,
ENSG00000239872, AC016405.2, TBC1D31, AC068228.3, ZHX1, KLHL38, ANXA13, FAM91A1, TMEM65, RNF139, RNF139-DT, NDUFB9, TATDN1, MTSS1, ZNF572, ENSG00000253111, LINC02964, ENSG00000253438, PCAT2, CCAT2, ENSG00000254275, ASAP1, PHF20L1, ENSG00000289316, ENSG00000283197,
AC083843.2, ENSG00000289405, KHDRBS3, AC040914.1, LINC02055, LOC105375781, AGO2, ENSG00000280303, DENND3, DENND3-AS1, SLC45A4, PTP4A3, ASTILCS, TSNARE1, ENSG00000253196, LYNX1, LYNX1-SLURP2, ZFP41, ENSG00000264668, ZNF696, ENSG00000272172, TOP1MT, MAFA, GSDMD, LOC100310756,
EEF1D, TIGD5, ENSG00000181135, AC105219.2, SACK1H, IQANK1, MIR4664, SCRIB, PUF60, ENSG00000287222, EPPK1, PLEC, OPLAH, GPAA1, SHARPIN, MAF1, MROH1, DGAT1, FBXL6, SLC52A2, ADCK5, SLC39A4, ZFTRAF1, AC084125.1, PPP1R16A,
GPT, SLC33A2, C8orf82, AF235103.3, ZNF250, ZNF16, ZNF252P-AS1, ZNF252P, C8orf33, ZNG1A, KANK1, SMARCA2, PUM3, ENSG00000289552, LINC01231, SPATA6L, CDC37L1, CDC37L1-DT, AK3, RCL1, MIR101-2, AL158147.1, INSL6, CD274, AL136980.1,
ERMP1, RANBP6, UHRF2, ENSG00000232946, AL354707.1, KDM4C, DMAC1, LURAP1L-AS1, MPDZ, AL162386.2, NFIB, TTC39B, SNAPC3, CCDC171, CNTLN, SAXO1, RRAGA, HAUS6, DENND4C, RPS6, ACER2, AL391834.3, MLLT3, KLHL9, ENSG00000277653,
AL451137.2, CAAP1, C9orf72, ACO1, NDUFB6, APTX, SMU1, SPINK4, NFX1, AQP7, LOC105376020, AQP3, NOL6, ANKRD18B, UBE2R2, UBE2R2-AS1, SNORD121B, UBAP2, RN7SKP114, ENSG00000288949, DCAF12, NUDT2, KIF24, RPP25L, SIGMAR1,
GALT, ENSG00000258728, IL11RA, DNAJB5, DNAJB5-DT, PIGO, PIGO-AS1, ATOSB, RUSC2, CIMIP2B, CCDC107, RMRP, ARHGEF39, GBA2, RGP1, AL133410.1, TMEM8B, HINT2, HRCT1, CLTA, GNE, MELK, GRHPR, ZBTB5, AL513165.1,
TRMT10B, DCAF10, SLC25A51, ALDH1B1, ENSG00000291061, ENSG00000176007, ENSG00000243085, ENSG00000237557, LOC107984035, RNU6-599P, RNA5SP283, LINC01410, AL512625.3, ZNG1E, APBA1, AL162412.1, PTAR1, TRPM3, ENSG00000229814, ABHD17B, C9orf85, C9orf57, ZFAND5, ENSG00000288865, TRPM6,
C9orf40, ENSG00000203321, RFK, GCNT1, PCA3, PRUNE2, VPS13A, VPS13A-AS1, CEP78, ENSG00000289440, FRMD3, IDNK, UBQLN1, UBQLN1-AS1, GKAP1, LOC124900638, QNG1, HNRNPK, RMI1, AL353743.2, KIF27P2, ISCA1, ENSG00000287750, SPIN1, LOC124902204,
CKS2, LOC101927847, AUH, NFIL3, ENSG00000233081, SPTLC1, PRSS47P, IARS1, ZNF484, SUSD3, CARD19, LOC101927993, NINJ1, WNK2, AL583839.1, FAM120A, FAM120AOS, MIRLET7A1HG, MIRLET7F1, MIRLET7A1, ZNF169, ENSG00000286850, PCAT7, AL807757.2, MIR6081,
PTCH1, AL161729.1, AL161729.4, ERCC6L2-AS1, ERCC6L2, SLC35D2, AL133477.2, AL133477.3, CDC14B, ZNF782, ENSG00000228957, TSTD2, NCBP1, KRT18P13, TRMO, AL499604.1, NANS, TRIM14, CORO2A, MIR6854, TBC1D2, TGFBR1, NR4A3, ERP44, INVS,
MSANTD3, PLPPR1, ENSG00000230328, ZNF189, MRPL50, RNF20, PGAP4, NIPSNAP3A, AL359182.1, CT70, FSD1L, ENSG00000279609, TMEM38B, AL359552.1, EPB41L4B, PALM2AKAP2, TXN, ECPAS, ZNF483, GNG10, SHOC1, UGCG, PTBP3, HSDL2, ENSG00000250068,
INIP, SNX30, SNX30-DT, ZFP37, FKBP15, SLC31A1, PRPF4, CDC26, RNF183, HDHD3, ALAD, RGS3, AMBP, ORM1, ORM2, AL138895.1, WHRN, TMEM268, TEX48, TRIM32, ASTN2, CDK5RAP2, PHF19, TRAF1, C5,
CNTRL, RAB14, GSN, DAB2IP, KRT18P67, ZBTB6, ZBTB26, RABGAP1, ENSG00000286718, STRBP, CRB2, NEK6, NR5A1, MIR181A2HG, NR6A1, WDR38, RABEPK, HSPA5, HSPA5-DT, GAPVD1, MVB12B, AL356309.2, AL356309.1, ZNF79, NIBAN2,
STXBP1, TTC16, PTRH1, SH2D3C, FPGS, ENG, MIR4672, ST6GALNAC6, EEIG1, AL360268.2, SLC25A25, NAIF1, AL360268.1, PTGES2, LCN2, DNM1, CIZ1, MIR3154, GOLGA2, SWI5, TRUB2, COQ4, SLC27A4, TMSB4XP4, URM1,
ODF2, DYNC2I2, SET, ENSG00000234705, PKN3, ZDHHC12, ENSG00000223478, SH3GLB2, DOLPP1, AL592211.2, CRAT, PTPA, AL161785.2, IER5L, ENSG00000224307, LOC105376292, NTMT1, ASB6, UBE2V1P4, TOR1A, C9orf78, USP20, ENSG00000288924, FNBP1, AL136141.1,
GPR107, ENSG00000289226, ASS1, FUBP3, ABL1, FIBCD1, AIF1L, NUP214, FAM78A, ENSG00000289000, PRRC2B, POMT1, UCK1, PRRT1B, MED27, SETX, CFAP77, AL445645.1, TSC1, GFI1B, CEL, RALGDS, SURF4, REXO4, CACFD1,
SLC2A6, ADAMTSL2, FAM163B, SARDH, BRD3OS, BRD3, WDR5, ENSG00000273249, RNU6ATAC, LINC02247, PPP1R26, CAMSAP1, NACC2, QSOX2, GPSM1, DNLZ, INPP5E, MIR4673, NOTCH1, NALT1, MIR4674, AGPAT2, SNHG7, LCN10, LCN15,
ENSG00000273066, TRAF2, MIR4479, FBXW5, C8G, CLIC3, ABCA2, NPDC1, ENTPD2, ENSG00000236394, AL807752.3, SAPCD2, MAN1B1, MAN1B1-DT, LRRC26, MIR3621, TPRN, TMEM203, NDOR1, RNF208, SLC34A3, STPG3, ENSG00000270259, EXD3, NOXA1,
ENTPD8, NSMF, DPH7, EHMT1, ARRDC1-AS1, ENSG00000233998, ENSG00000255585, ENSG00000228572, SLC25A6, ENSG00000169093, AKAP17A, CD99, GYG2, ARSL, ARSH, ARSF, STS, PUDP, MIR4767, PNPLA4, ENSG00000285679, TBL1X, ENSG00000225076, CLCN4, HCCS,
HCCS-DT, ENSG00000289959, TCEANC, RAB9A, OFD1, TRAPPC2, ASB9, ENSG00000288980, PIR, ACE2, ACE2-DT, AP1S2, ENSG00000289237, SYAP1, TXLNG, RBBP7, PPEF1, PHKA2, ENSG00000286724, PDHA1, SH3KBP1, MAP7D2, RPS6KA3, AL807740.1, SAT1,
SAT1-DT, LOC127933115, PDK3, PCYT1B, ARX, GK, TAB3, DMD, DYNLT3, AF241728.2, ENSG00000238123, AL592164.2, ENSG00000289570, BCOR, AC092268.2, USP9X, ENSG00000223714, CASK, MAOA, MAOB, KDM6A, ENSG00000270069, ENSG00000236751, KRABD4, SLC9A7,
RP2, JADE3, RGN, ENSG00000288759, UBA1, CDK16, USP11, ZNF81, SLC38A5, FTSJ1, PORCN, PORCN-DT, EBP, ENSG00000286268, WDR13, WAS, SUV39H1, AC231533.1, SLC35A2, PIM2, CCDC120, GPKOW, MAGIX, PRICKLE3, CLCN5,
FAM156A, KANTR, SMC1A, RIBC1, PHF8, FAM120C, PFKFB1, SPIN4, AMER1, AL356317.2, ZC4H2, LAS1L, ENSG00000225925, PJA1, AL158141.1, IGBP1, KIF4A, PDZD11, FOXO4, GJB1, ZMYM3, NONO, ITGB1BP2, RHOG2P, TAF1,
OGT, PIN4, HDAC8, ENSG00000285547, PHKA1, RN7SL648P, PBDC1, ATRX, MAGT1, COX7B, CHM, DIAPH2, CSTF2, TRMT2B, TIMM8A, BTK, RPL36A, RPL36A-HNRNPH2, ZMAT1, ARMCX5, ARMCX5-GPRASP2, AL035427.1, TCEAL8, TCEAL1, MORF4L2,
ENSG00000231154, SLC25A53, SERPINA7, RNF128, CLDN2, RIPPLY1, DNAAF6, NUP62CL, ENSG00000225728, ENSG00000289870, ALG13, PLS3, PLS3-AS1, SLC6A14, IL13RA1, LINC01285, LONRF3, PGRMC1, SLC25A43, SLC25A5, SLC25A5-AS1, STEEP1, NKRF, ENSG00000289864, SOWAHD,
RPL39, LOC107985694, UPF3B, RNF113A, NDUFA1, ENSG00000282933, ENSG00000101883, NKAPP1, ZBTB33, TMEM255A, LAMP2, CUL4B, MCTS1, THOC2, MEMO1P4, OCRL, LOC105373334, ZDHHC9, BCORL1, AIFM1, AL139234.1, ZNF280C, SLC25A14, RBMX2, ENOX2,
FIRRE, RAP2C, RAP2C-AS1, MBNL3, ENSG00000232068, PABIR3, PABIR2, MOSPD1, LINC02243, RTL8C, ZNF449, ZNF75D, MMGT1, SLC9A6, HTATSF1, RBMX, ATP11C, MTM1, MTMR1, VMA21, AF274853.1, GABRE, ZNF185, LOC124905237, DUSP9,
BCAP31, ABCD1, PLXNB3, L1CAM, NAA10, TMEM187, FLNA, AC245140.3, ATP6AP1, ATP6AP1-DT, UBL4A, SLC10A3, FAM3A, IKBKG, G6PD, DKC1, MPP1, FUNDC2, CMC4, BRCC3, MTCP1, ENSG00000235991, SPRY3, TMLHE, ZFY,
DDX3Y, NLGN4Y, ENSG00000234620, TXLNGY, BCORP1
